# NR0B1 (nuclear receptor subfamily 0 group B member 1)

Organism: Homo sapiens
Source: ChEA3, ARCHS4 co-expression library
Content: the 300 genes whose expression follows the factor's most closely across public RNA-seq samples

Co-expressed genes (300):
SCGN, ERO1B, SCG5, CPE, CHGB, PTPRN, INS, SLC30A8, TPD52, ABCC8, SCG3, PCSK2, DNAJC12, SCG2, PAM, PCSK1, ELAPOR1, KCNK16, TMOD1, QPCT, G6PC2, CASR, CD99, GCG, NKX2-2,
HEPACAM2, PCSK1N, FXYD2, TTR, RFX6, HADH, TUSC3, SLC7A8, GAD2, SSR4, RAB3B, PDX1, CYSTM1, TM4SF4, PTPRN2, SHISAL2B, CFC1, PAX6, NEUROD1, ASB9, ISL1, CDY1, RPH3AL, PRYP4, CDY2A,
XKRY, H2BW1, ARFGEF3, ERLN, PLCXD3, ENTPD3, TBL1YP1, ENPP2, PARM1, MYO3A, XKRYP7, PDK4, KCNMB2, TMEM59, BPY2, BPY2B, BPY2C, BEX1, PAPSS2, SEC11C, UCN3, GNAS, PRYP3, PEMT, SUSD4,
WNT4, WFS1, MTMR7, KCNA5, INS-IGF2, NAA20, VWA5B2, BMP5, FAM174B, ADRA1D, HOOK1, PPY2P, PPY, AKR1B10, STX1A, PFKFB2, NOL4, NKX6-1, C2CD4B, SERTAD4BP, KCNK17, FXYD6-FXYD2, TMEM200A, EDN3, TMEM176B,
TUNAR, ALDH1A1, CHGA, TBL1Y, CFC1B, CES4A, TTC39A, GCH1, ENPP5, FAM167A, TMEM61, GCK, GC, FFAR1, SLC7A2, USH1C, ABCD1P5, HMGCLL1, SSTR3, MBOAT4, KCNK3, GPX3, IAPP, ADGRG2, CRYBA2,
ADCYAP1, SYNGR4, LRP11, SCGB2A1, ANXA7, MAFA, ELL2, RIN2, CBX3P9, PRKACG, MRAP2, CMTM8, NAT16, SRXN1, RNASEK, PHB1P4, PPP1R1A, TVP23B, KCNJ11, DEUP1, GCLM, HSD17B14, CFTRP3, RNF128, SURF4,
AKAIN1, SLC37A4, FAM222A, RRM2P2, FICD, FGF6, AKR1C3, SMIM22, EGR4, TTC8, SST, P4HTM, GALNT13, NENF, SLC16A12, PALS2, EPCAM, BTBD3, ALG2, DUSP26, SIM1, RIPPLY2, SAR1B, ZDHHC2, A1CF,
DAZ4, CHST9, SERTM1, EDARADD, RXRG, C2CD4A, GOLM2, BEX2, NKX6-3, DSTN, RGS9, CNTN1, ARGFX, ARL1, CACNB2, TCP11X2, SLC2A13, TMED6, GOLT1A, RBM11, CNNM1, NEURL1, USP2, RRAGD, SLC35F3,
TMEM17, OR10J3, PCDH17, LMBRD1, MLXIPL, ZPBP, G6PD, ATP6AP2, ACVR1C, TMX4, FAM174A, DYNLT3, SPINT2, CATSPER4, ZNF319, SH3GL2, VWA5A, PTPN3, SYT16, FAM131C, FTH1P10, RIMBP2, FTH1P23, TCP11X1, CD46,
ICA1, RAI2, FOXA2, CATSPER3, SAMD5, GPR119, SLC38A4, FEV, PCBD1, WSCD2, LOXL4, SYT7, CADPS, TENT5A, RIIAD1, MOB1B, ST18, INSM1, PTENP1, F10, RGPD5, GLIS3, NUPR2, CREB3L2, TMEM176A,
CYP2U1, BAIAP3, KRT18P15, CHDH, CEP126, KCNMA1, TMED4, FAP, TMEM236, IL20RA, KIAA0319, TNR, GDA, RGS4, MNX1, TSPYL1, MRLN, GNG4, DPP6, ABCA5, AKR1B1P2, HSD17B12, GRP, SEC24D, PER2,
SSTR1, RAP1GAP2, KL, SYT13, AKR1C1, SMIM24, NPTX2, SLC9D1, ATP5MC1P3, CNTN4, NDUFB10P2, ST8SIA3, ASPH, FNDC3A, PTCHD3, GABRB3, YIPF6, SEZ6L, CBX6, CDC50B, IL1RAPL2, ATP6V1G1, PMS2, DNAJC3, PAK3
